# D-lactate dehydrogenase family

Organism: Homo sapiens
Source: HGNC gene groups

Lactate exists in the human body as two optical isomers: L-lactate and D-lactate. L-lactate is produced from pyruvate during anaerobic glycolysis and present in blood at concentrations 100 times greater than D-lactate. D-lactate is acquired exogenously by consumption of foods, by metabolism of chemicals such as propylene glycol, by intestinal bacteria production, or endogenously by methylglyoxal metabolism—a toxic product that is converted to D-lactate. Different classes of lactate dehydrogenase act on the different isomers. LDHD is specific for D-lactate metabolism. References: PMID:30931947.

Members (1):
- LDHD (lactate dehydrogenase D)

Identifier: HGNC group 3558
Parent terms: subgroup of Lactate dehydrogenases (LDH)
